primary autosomal recessive microcephaly 8
Homo sapiens, Alliance of Genome Resources disease annotations

A primary autosomal recessive microcephaly that has material basis in homozygous or compound heterozygous mutation in the CEP135 gene on chromosome 4q.

Identifier: DOID:0070282
Synonyms: CEP135-RELATED CONDITION; MCPH8
Parent terms: is a autosomal recessive primary microcephaly
Evidence codes: IAGP association of genotype and phenotype

Associated genes (1):
- CEP135 (centrosomal protein 135): implicated, IAGP
